Organism: Homo sapiens
Source: ChEA3 tissue library, colon
Content: genes co-expressed with the factor in samples of this tissue

Co-expressed genes (300):
LIMD2, FERMT3, GMFG, TIPE2, GRAP2, WAS, FES, LST1, PTPN6, ARHGAP25, NRROS, SH2D3C, NCF4, GMIP, PLD4, SELPLG, GAPT, CD247, RGS14, CD3D, PSTPIP1, CD5, SNX20, MYO1G, LSP1,
IL16, RAC2, DOK2, GIMAP4, ARHGAP9, RGS19, GYPC, TMC8, CD37, DOK3, SEPTIN1, DPEP2, SUSD3, BIN2, CD52, PARVG, PCED1B, SPI1, GPSM3, ITGB2, CD6, NFE2, HCST, FAM78A, ALOX5AP,
GATA1, CNPY3, NKG7, CORO1A, TRGV9, LRRC25, FGD3, SPOCK2, IFITM2, ARHGDIB, TRBV5-1, TRBV19, CEACAM21, CD7, ALOX5, S1PR4, SHKBP1, CD79B, FUT7, CORO7, C16orf54, TRAV12-2, TBC1D10C, NCF1C, TRAF3IP3,
TSC22D4, LCK, R3HDM4, THEMIS2, PVRIG, APBB1IP, ITGB7, CD2, CSTA, TRBV6-1, GPR25, TSPAN32, CFP, ARHGAP30, RNF166, HCG4P11, ICAM3, SMAP2, PTCRA, SLA, CYTH4, RASSF5, FKBP8, MATK, ARHGAP45,
UBASH3A, LAT, MSRB1, GIMAP2, SAP25, LTB, PHOSPHO1, TRAV9-2, GIMAP7, C19orf38, PIK3CD, GZMM, GLIPR2, TRBV6-6, SIPA1, C11orf21, ACRBP, KCNAB2, TRBV6-5, TRBV18, IL2RB, NCF1B, OLIG1, FCMR, RASGRP2,
MFNG, ARMH1, HCLS1, EVL, ACAP1, EMP3, RASAL3, PLCB2, PTPRCAP, IL17RA, FGR, SASH3, DEF6, ANXA2R, CCM2, SIRPG, ITGAL, INPP5D, CLEC2B, RIN3, FRAT1, ARRB2, TMIGD2, NCF1, FMNL1,
FLT3LG, SLA2, MYO1F, TRAV14DV4, CD300A, NLRP1, MAP3K7CL, ARHGEF1, YPEL3, LINGO3, RHOG, PILRA, TRBV10-3, RP11-1094M14.8, ARAP1, CTSW, TRBV7-9, MLC1, OSCAR, GIMAP1-GIMAP5, ADAM8, RCSD1, PPP1R18, WIPF1, SIRPB2,
PF4, CD28, POU2F2, CRIP3, ABTB1, HVCN1, TRBV6-2, TBX21, NFAM1, TRGC1, HCK, CEACAM3, TRBC2, MAL, SH2D1A, CEACAM4, TRBV14, LRCH4, SH2D1B, TRAV21, TFEB, TRBV4-1, LAPTM5, SIGLEC5, TRBV7-6,
TRAV10, TREML2, SP140, JAML, TRAT1, CX3CR1, STK10, UNC13D, NCF2, CD8B, AC018755.18, IGHD, CCR7, NRGN, TMEM71, TRBC1, FCRL6, CD300C, CD53, PRAM1, ARHGAP4, ADCY7, RAB37, TRGC2, MOB3A,
GP9, CCR3, LAT2, UBXN11, ZNF467, TRAV8-1, CD3E, TRAV6, IPCEF1, GAB3, CD8A, FCER2, P2RY8, KLRF1, JAK3, TRAC, SIRPB1, SH2B2, LPAR2, UBA52, TESPA1, SELL, ATG16L2, PGLYRP1, PPM1M,
CD40LG, NCR3, GATA3, MSL3, SLC25A37, S1PR5, TRAV12-1, NAGK, SH2D2A, RIPOR2, SHISA5, CD48, CD180, GIMAP1, FGFBP2, IRF9, CYTIP, CTB-133G6.1, FYB1, PLEKHF1, ITGAM, CMTM2, TRAV8-4, STX11, MYL4,
ANKRD13D, HBQ1, TREML1, CCND3, GLT1D1, CD27, MRTFA, FPR1, CLEC4A, PPBP, CARD8, AGER, TRBV21-1, NPL, CIMAP1B, MED25, HRH2, RASGRP4, TRGV10, ADGRE3, TNFRSF10C, FOLR3, ZAP70, LPXN, SLC46A2

Transcription factor: LYL1 (LYL1 basic helix-loop-helix family member)
